Disease: visceral neuropathy, familial, 2, autosomal recessive
Species: Homo sapiens
Database: GenCC gene-disease validity submissions
Identifier: MONDO:0030399

Genes (1):
- ERBB2 (erb-b2 receptor tyrosine kinase 2): limited (unknown, Labcorp Genetics (formerly Invitae)) PMID:33497358
